Organism: Homo sapiens
Source: DisGeNET, all sources
Class: Finding

Score 0.1 to 0.3 (17):
CFTR NPM1 NUMA1 PML PRKAR1A RARA SCNN1A SCNN1B SCNN1G STAT3 STAT5B ZBTB16 BCOR NABP1 TBL1XR1 FIP1L1 IRF2BP2

Disease: Productive Cough, CTCAE
UMLS: C4552938
